Relations of Homo sapiens SYNM in MSigDB transcription factor motif sets, through Pathway Commons

SYNM has its expression controlled by FOXO4; HSF1; MYB.